# cortical cytoskeleton organization

Organism: Gallus gallus
Source: Gene Ontology annotations
Aspect: biological process
Evidence codes: IBA biological aspect of ancestor; IEA electronic annotation

A process that is carried out at the cellular level which results in the assembly, arrangement of constituent parts, or disassembly of cytoskeletal structures in the cell cortex, i.e. just beneath the plasma membrane.

Genes annotated directly (1):
- PTK2B (protein tyrosine kinase 2 beta): involved in, IEA

Genes annotated directly: involved in, IBA (6):
RAC1 RHOBTB1 RHOG2 LOC107056274 PPP2R3C RAC2

Further genes annotated to more specific terms (28):
ACTR3, ARPC1A, EPB41L3, IQGAP3, NCKAP1, ARF6, PPFIBP1, VIL1, KIF21A, PPFIA1, ARPC2, DLG1, RTKN, PAFAH1B1, RACGAP1, IQGAP2, ANLN, LLGL2, KANK1, EPB41, EPB41L2, EPB41L1, ARPC1B, NCKAP1L, RHOQ,
ROCK2, EZR, LLGL1

Identifier: GO:0030865
Synonyms: cortical cytoskeleton organisation
Parent terms: is a cytoskeleton organization
Child terms with annotated genes: cortical actin cytoskeleton organization (22); cortical microtubule organization (7)
